Organism: Arabidopsis thaliana
Source: Gene Ontology annotations
Aspect: biological process
Evidence codes: IBA biological aspect of ancestor; IEA electronic annotation; IMP mutant phenotype; ISS sequence or structural similarity

Genes annotated directly (7):
- MLH1 (MUTL-homologue 1): involved in, IEA; IBA
- MLH3 (MUTL protein homolog 3): involved in, IEA; IBA
- MSH2 (MUTS homolog 2): acts upstream of or within, IMP PMID:12970498 | involved in, IEA; IBA
- MSH3: acts upstream of or within, ISS PMID:10852942 | involved in, IEA; IBA
- MSH6 (MUTS homolog 6): acts upstream of or within, ISS PMID:10852942 | involved in, IEA
- MSH7 (MUTS homolog 7): involved in, IEA; IBA
- PMS1: acts upstream of or within, IMP PMID:15604748 | involved in, IEA; IBA

Genes annotated directly: involved in, IBA (4):
- AT4G12740
- PCNA2 (proliferating cell nuclear antigen 2)
- RAD4
- PCNA1 (proliferating cellular nuclear antigen 1)

Genes annotated directly: involved in, IEA (5):
AT1G65070, AT5G54090, MSH1, MSH4, MSH5

Further genes annotated to more specific terms (2):
AT1G79950, AT2G25100

GO term: mismatch repair
A system for the correction of errors in which an incorrect base, which cannot form hydrogen bonds with the corresponding base in the parent strand, is incorporated into the daughter strand. The mismatch repair system promotes genomic fidelity by repairing base-base mismatches, insertion-deletion loops and heterologies generated during DNA replication and recombination.
Identifier: GO:0006298
Synonyms: MMR
Parent terms: is a DNA repair
Child terms with annotated genes: meiotic mismatch repair (2); mismatch repair involved in maintenance of fidelity involved in DNA-dependent DNA replication (2)
